# Nervous System Lead Poisoning

Organism: Rattus norvegicus
Source: Rat Genome Database disease ontology annotations
Evidence codes: IEP expression pattern; ISO sequence orthology

Injury to the nervous system secondary to exposure to lead compounds. Two distinct clinical patterns occur in children (LEAD POISONING, NERVOUS SYSTEM, CHILDHOOD) and adults (LEAD POISONING, NERVOUS SYSTEM, ADULT). In children, lead poisoning typically produces an encephalopathy. In adults, exposure to toxic levels of lead is associated with a peripheral neuropathy.

Genes annotated directly (2):
- Ep300 (EP300 lysine acetyltransferase): IEP PMID:24291742
- Alad (aminolevulinate dehydratase): ISO from CTD PMID:21439310

Further genes annotated to more specific terms (1):
- Slc6a1 (solute carrier family 6 member 1)

Identifier: DOID:9007159
Synonyms: Lead-Induced Nervous System Diseases; Lead Neurotoxicity Syndrome; Lead Neurotoxicity Syndromes; Nervous System Plumbism; Neurologic Lead Poisoning; Neurologic Plumbism
Parent terms: is a Heavy Metal Poisoning, Nervous System; is a Lead Poisoning
Child terms with annotated genes: Nervous System Lead Poisoning, Adult (1)
